Organism: Homo sapiens
Source: ChEA3 tissue library, endocrine glands
Content: genes co-expressed with the factor in samples of this tissue

Co-expressed genes (300):
PTPN23, CNNM3, CHD3, DCTN1, MINK1, MYO5A, SREBF2, EPN3, SEPTIN5, CADM4, KIF13B, ZNF664, GATA3, CIC, HCG4P3, FBLN1, ZC3H13, RALB, PHC1P1, LYNX1, NCKIPSD, FAM107B, CYB561, PRRC2A, GREM2,
PVALB, COL26A1, VMO1, ACTN4, NFIC, RGP1, SLC4A2, PAX1, SGK1, RNF217, IPMK, PPP1R26, TNFSF10, SNRNP200, MLLT6, ULK1, TSSK5P, BSPRY, DENND1C, FOXL2, CTC-281F24.5, SLC12A4, CRACD, IQCE, CASR,
PRLR, GLTPD2, CHRNA4, YPEL2, LRRC61, LMTK1, NEO1, RAB11FIP5, HSFX1, GIGYF2, ATP7B, PCDHAC2, RAPGEF5, NDST2, SMC1A, PACS1, COG2, MAP7, SLC7A8, CCDC86, SYCP2L, DCAF12L2, RAB19, ARF3, SYK,
ANKRD34B, RTN1, FBXO41, H1-0, PPM1H, CISD1, LAMB2, EEIG1, EZR, ADAM23, PDE4A, PCDHAC1, ANKRD52, MSX2, TJP2, PLCL1, EMX1, ENTREP2, HMGXB3, SOS1, RXRA, OTUD1, B4GALNT4, TINF2, DIAPH1,
TM4SF5, DSG2, ESRRG, SMKR1, ANXA7, NBEAL2, SIX1, OSGIN2, PNPLA6, EFNB3, ZBED10P, MAGEE1, DMTN, B4GALNT3, RAB17, RARRES2, TDRKH, FOXJ2, EPHA7, LARP1, MCIDAS, EFCAB14, COBL, TAOK2, EPOP,
EFS, N4BP3, SNPH, CD109, CRIM1, MEGF8, ZBTB45P2, ARHGEF37, PLAT, TBC1D1, FGF19, DNMBP, SPTB, PRRC2B, GPR162, PIK3C2G, LRP10, PRDM4, ZMYND15, FAM171A1, LRRFIP1, NCOR2, DDX3X, ENPEP, TMEM185B,
ATP6AP2, SPTBN2, ETS2, PCDHGB2, TMEM61, SCRN1, RLN1, CAPN2, WWP1, FILIP1L, KCNJ13, CHDH, DNAH11, PIEZO1, MYO1D, RAP1GAP2, MAFB, RCBTB1, ATP2C1, KL, SLC36A1, KANSL1L, RP11-603B24.2, IL4R, DAXX,
KIF1C, PLP1, OTUD4, SCAMP5, CLIC6, KCNJ16, NDRG1, TPSP2, SLC9A2, DMRT2, FMN2, DMRT3, TAB3, ACTR1B, EIF2AK1, MYO6, ALOX12B, ATP13A1, RTKN, MGAT4A, RP11-1223D19.5, AL034550.1, FLII, DSC2, SPTBN4,
UPF1, PTN, INTS1, LGI2, SLC17A5, BX842568.2, ARL6, BCL2L2, AHCYL1, PPP6R1, GCM2, ABCG1, MLLT1, MT-ATP8, PLA1A, ACVR1B, EPB41L3, CCDC9, STAT6, MEF2D, ROR2, RAB6D, DPY19L2P5, CDC42BPB, KLF17P2,
NEXMIF, PEX5, SELENOI, RAB15, MAPRE3, MORN5, SGPP2, NOMO3, NUCB2, ATP5PBP5, PI4KA, NLRP5, RP5-1187M17.10, ZMYND11, RCAN1, CXCL16, CGN, ZC3H7B, ACSL3, FOXO3B, NINL, PSD4, TEX14BP, SV2A, NUCB1,
CBX7, STK38L, PLA2G4A, IPO8, FRMPD4, EPGN, KIF5B, MICALL1, ZBTB4, BX842568.1, RAI1, NRG2, TLX2, PTPN11, EXOC7, RAB6C, MCC, INPP1, PITPNM2, CTPS1, TAB1, HSPB8, GMIP, TMEM127, SLC27A2,
HMGA1P8, ESPN, SHTN1, B4GALT6, RAB11FIP3, ITGA2, TOM1L1, GRIK5, CHGA, SEPTIN9, ARHGAP44, PRR12, SPOCK3, AP1B1, LOC102723475, NLGN2, THSD7A, NLGN4X, ATP1B1, MICOS10-NBL1, C10orf71, ITGAV, HNRNPA2B1, GCNT1, PGM5P4

Transcription factor: SRCAP (Snf2 related CREBBP activator protein)
